nuclear type mitochondrial complex I deficiency 25
Homo sapiens, Rat Genome Database disease ontology annotations

A nuclear type mitochondrial complex I deficiency that has material basis in homozygous and compound heterozygous mutation in the NDUFB3 gene on chromosome 2q33.1.

Identifier: DOID:0112067
Synonyms: MC1DN25
Parent terms: is a autosomal recessive disease; is a nuclear type mitochondrial complex I deficiency
Evidence codes: IAGP association of genotype and phenotype

Genes annotated directly (1):
- NDUFB3 (NADH:ubiquinone oxidoreductase subunit B3): IAGP from OMIM; IAGP from ClinVar PMID:22277967; IAGP from ClinVar PMID:22499348; 1 more
